Gene set: melanocytic nevus
Species: Homo sapiens
Database: Harmonizome dataset HPO Gene-Disease Associations
Description: A oval and round, colored (usually medium-to dark brown, reddish brown, or flesh colored) lesion. Typically, a melanocytic nevus is less than 6 mm in diameter, but may be much smaller or larger. (Human Phenotype Ontology, HP_0000995)
Link: http://compbio.charite.de/hpoweb/showterm?id=HP:0000995
Set type: phenotype
Association: gene-phenotype associations by mapping disease genes to disease phenotypes
Measurement: association by data aggregation

Genes (39):
- NRAS (NRAS proto-oncogene, GTPase)
- TNFRSF11B (TNF receptor superfamily member 11b)
- BRAF (B-Raf proto-oncogene, serine/threonine kinase)
- PTCH1 (patched 1)
- AKT1 (AKT serine/threonine kinase 1)
- SMARCAL1 (SNF2 related chromatin remodeling annealing helicase 1)
- LEMD3 (LEM domain containing 3)
- MPL (MPL proto-oncogene, thrombopoietin receptor)
- HRAS (HRas proto-oncogene, GTPase)
- ERF (ETS2 repressor factor)
- CDH3 (cadherin 3)
- STK11 (serine/threonine kinase 11)
- TP63 (tumor protein p63)
- SOS1 (SOS Ras/Rac guanine nucleotide exchange factor 1)
- SDHD (succinate dehydrogenase complex subunit D)
- PIK3CA (phosphatidylinositol-4,5-bisphosphate 3-kinase catalytic subunit alpha)
- KRT1 (keratin 1)
- COL3A1 (collagen type III alpha 1 chain)
- CHRNA7 (cholinergic receptor nicotinic alpha 7 subunit)
- PTEN (phosphatase and tensin homolog)
- PDE4D (phosphodiesterase 4D)
- KRAS (KRas proto-oncogene, GTPase)
- HPS1 (HPS1 biogenesis of lysosomal organelles complex 3 subunit 1)
- FGFR3 (fibroblast growth factor receptor 3)
- PTPN11 (protein tyrosine phosphatase non-receptor type 11)
- A2ML1 (alpha-2-macroglobulin like 1)
- KRT10 (keratin 10)
- KAT6B (lysine acetyltransferase 6B)
- FKBP10 (FKBP prolyl isomerase 10)
- FGFR2 (fibroblast growth factor receptor 2)
- FGF3 (fibroblast growth factor 3)
- RIT1 (Ras like without CAAX 1)
- TYR (tyrosinase)
- PRKAR1A (protein kinase cAMP-dependent type I regulatory subunit alpha)
- RBM28 (RNA binding motif protein 28)
- KLLN (killin, p53 regulated DNA replication inhibitor)
- SDHC (succinate dehydrogenase complex subunit C)
- RAF1 (Raf-1 proto-oncogene, serine/threonine kinase)
- SDHB (succinate dehydrogenase complex iron sulfur subunit B)
